microRNA set: Trp53rka
Species: Mus musculus
Database: miEAA, miRTarBase mature

microRNAs (4):
- mmu-miR-3473c
- mmu-miR-448-5p
- mmu-miR-501-5p
- mmu-miR-697
